Disease: familial adenomatous polyposis 1
Species: Xenopus tropicalis
Database: Alliance of Genome Resources disease annotations
Description: A familial adenomatous polyposis that is characterized by predisposition to cancer and that has material basis in heterozygous mutation in the APC gene on chromosome 5q22. Affected individuals usually develop hundreds to thousands of adenomatous polyps of the colon and rectum, a small proportion of which will progress to colorectal carcinoma if not surgically treated.
Identifier: DOID:0080409
Synonyms: adenocarcinoma in adenomatous polyposis coli; FAP1
Parent terms: is a familial adenomatous polyposis; is a autosomal dominant disease
Evidence codes: IEA electronic annotation

Associated genes (2):
- apc (adenomatous polyposis coli): implicated via orthology, IEA based on APC (Hsa), Apc (Dme), Apc2 (Dme)
- apc2 (adenomatosis polyposis coli 2): implicated via orthology, IEA based on Apc (Dme), Apc2 (Dme)
